# U4 snRNP (GO:0005687)

Organism: Caenorhabditis elegans
Source: WormEnrichr library GO Cellular Component AutoRIF Predicted zscore
Set type: genes predicted for the term from their co-expression with genes already linked to it

Genes (200):
aat-3 acin-1 adr-1 afd-1 ain-2 alg-2 ama-1 ani-1 arid-1 atg-9 atm-1 attf-2 attf-3 bbs-4 bbs-5 bet-1 bet-2 bltp-2 C06B8.7 C14A11.2 C15C6.3 C25A1.15 C33A12.3 C35E7.5 C52B9.8
C56E6.4 cam-1 cank-26 cbp-1 ccar-1 cdh-4 cec-5 cec-8 ceh-45 ceh-53 chd-3 chd-7 chdp-1 citk-1 cmtr-1 cnk-1 cnt-2 coh-1 col-99 crb-1 D1046.16 ddr-2 din-1 dip-2 dnj-27
dot-1.1 dpy-21 dpy-22 dpy-23 dpy-28 efl-1 efn-4 elks-1 emb-5 epg-7 F21A9.2 F21F12.2 F27D9.4 F32D1.3 F33H2.3 F44F1.6 F46H5.4 F53H1.4 F59A1.19 famh-161 fbxc-40 fust-1 gck-4 gei-4 gei-8
gid-7 grdn-1 gtnt-50 H05C05.1 hcp-6 hel-1 his-31 his-32 his-54 hmr-1 hrpr-1 hrpu-1 hrpu-2 icp-1 jac-1 jmjd-2 K02E7.7 K05C4.10 K09E9.3 K09F5.4 kle-2 lem-2 let-418 let-526 let-765
lgl-1 lin-15B lin-38 lin-66 mab-20 magu-1 mcd-1 mep-1 mks-6 nono-1 npp-3 npp-8 nurf-1 pad-2 pbrm-1 pcmd-1 pfs-2 phf-10 phm-2 plx-1 pop-1 ppm-1.D ppm-1.G pqe-1 pqn-41
pqn-65 pqn-80 pqn-87 prp-6 R04E5.9 R09D1.12 rbc-2 rga-4 rga-9 sam-10 sas-1 sax-3 sdc-1 sdc-3 set-16 set-26 sftb-1 smc-3 smk-1 smrd-1 snrp-200 sop-2 sop-3 spat-3 spc-1
spr-4 spt-5 src-1 ssl-1 sup-26 swsn-1 swsn-4 swsn-7 T19C9.10 T28D9.11 taf-1 taf-3 tam-1 ten-1 tftc-1 tol-1 top-2 tres-1 tsct-2 unc-33 vab-15 vps-50 W02B3.3 W04H10.5 WBGene00013099
WBGene00015275 WBGene00017953 wve-1 xrn-1 Y26D4A.15 Y39G10AR.11 Y43F8C.3 Y46H3C.7 Y48G9A.12 Y49A10A.2 Y50D7A.8 Y54G2A.27 Y59A8B.24 Y61A9LA.3 Y71G12B.13 Y71G12B.31 Y73B3A.20 Y75B8A.8 Y77E11A.7 Y79H2A.3 Y92H12BR.7 zfr-1 ZK1053.4 zoo-1 ztf-11
